Organism: Homo sapiens
Source: Enrichr library Cancer Cell Line Encyclopedia
Set type: genes highly expressed in a cancer cell line relative to other lines
Resource: https://portals.broadinstitute.org/ccle/home

Genes (63):
- FABP3 (fatty acid binding protein 3)
- NCAM1 (neural cell adhesion molecule 1)
- LOC149773
- DIRC3 (disrupted in renal carcinoma 3)
- JPH2 (junctophilin 2)
- FOXR2 (forkhead box R2)
- FMO3 (flavin containing dimethylaniline monoxygenase 3)
- CCDC102B (coiled-coil domain containing 102B)
- LHX8 (LIM homeobox 8)
- DPT (dermatopontin)
- ADGRL4 (adhesion G protein-coupled receptor L4)
- VAT1L (vesicle amine transport 1 like)
- TMEM119 (transmembrane protein 119)
- RIPOR3 (RIPOR family member 3)
- LOC100287558
- LOC100287216
- LGR6 (leucine rich repeat containing G protein-coupled receptor 6)
- DENND2A (DENN domain containing 2A)
- CTAGE1 (cutaneous T cell lymphoma-associated antigen 1)
- MEGF10 (multiple EGF like domains 10)
- PTGFR (prostaglandin F receptor)
- LOC100507568
- OR5I1 (olfactory receptor family 5 subfamily I member 1)
- CYP27C1 (cytochrome P450 family 27 subfamily C member 1)
- CTSK (cathepsin K)
- LOC145783
- ZNF503-AS1 (ZNF503 antisense RNA 1)
- FAM133A (family with sequence similarity 133 member A)
- LOC285501
- SLC37A2 (solute carrier family 37 member 2)
- INMT (indolethylamine N-methyltransferase)
- MAGEB1 (MAGE family member B1)
- ROBO4 (roundabout guidance receptor 4)
- PAX3 (paired box 3)
- COLEC10 (collectin subfamily member 10)
- CCN4 (cellular communication network factor 4)
- CFAP46 (cilia and flagella associated protein 46)
- TAC1 (tachykinin precursor 1)
- C4orf54 (chromosome 4 open reading frame 54)
- LOC727924
- COL10A1 (collagen type X alpha 1 chain)
- IFNLR1 (interferon lambda receptor 1)
- ATP8A2 (ATPase phospholipid transporting 8A2)
- LRRN4CL (LRRN4 C-terminal like)
- CATSPERT (catsper channel auxiliary subunit tau)
- VIPR1 (vasoactive intestinal peptide receptor 1)
- LRRC15 (leucine rich repeat containing 15)
- SNED1 (sushi, nidogen and EGF like domains 1)
- SIRPB1 (signal regulatory protein beta 1)
- FPR1 (formyl peptide receptor 1)
- RBMXL2 (RBMX like 2)
- LOC283867
- CMKLR1 (chemerin chemokine-like receptor 1)
- LINC00317 (long independently transcribed non-coding RNA 317)
- SFRP2 (secreted frizzled related protein 2)
- LINC01711 (long independently transcribed non-coding RNA 1711)
- COLEC12 (collectin subfamily member 12)
- APCDD1L (APC down-regulated 1 like)
- SPTBN5 (spectrin beta, non-erythrocytic 5)
- PKD2L2 (polycystin 2 like 2, transient receptor potential cation channel)
- LOC100506457
- CST7 (cystatin F)
- MAGEC2 (MAGE family member C2)

Gene set: RPMI7951 SKIN
